Organism: Homo sapiens
Source: Harmonizome dataset CCLE Cell Line Gene CNV Profiles
Set type: cell line
Association: gene-cell line associations by copy number variation of gene across cell lines
Measurement: copy number variation by microarray

High copy number (364):
LOC100132078 POU2AF1 MIR4491 MIR34B HOATZ ALG9 MIR34C LAYN POU2AF2 POU2AF3 BTG4 PPP2R1B COLCA1 SIK2 MIR548F5 LOC100272216 GTF2H2C GTF2H2C_2 KBTBD3 AASDHPPT ZNF665 SULT2B1 MSANTD4 CASP4 FDX1
ACAT1 CUL5 CARD18 GRIA4 RAB39A CASP12 LOC643923 SLN ELMOD1 CASP1 CARD16 POGLUT3 FAM76B CEP57 MTMR2 ARHGAP20 NPAT ANO3 ALKBH8 ENDOD1 XRCC6P5 EXPH5 IZUMO1R HEPHL1 SRSF8
CASP5 SMCO4 MIR4490 MIR1260B JRKL CCDC82 MED17 CARD17P GUCY1A2 KDM4D CWC15 KDM4E JRKL-AS1 MTNR1B DDX10 ATM C11orf87 ZC3H12C RDX TRIM64B EED NOX4 SESN3 GPR83 ANKRD49
MRE11 CCDC89 TMEM126B TMEM126A CREBZF PICALM CCDC83 PIWIL4 C11orf97 FUT4 AMOTL1 TYR SNORD5 BKGD SNORA18 SNORA25 SNORA1 MIR1304 SNORA32 TAF1D SCARNA9 SNORA8 SNORD6 CEP295 SNORA40
UBTFL1 GUSBP3 VSTM5 DEUP1 SYNPO2 C11orf65 FAT3 MIR548AL HIKESHI TMEM135 SLC35F2 FOLH1B SLC36A4 TRIM77 NAALAD2 CHORDC1 LOC643733 MAML2 SEC24D FZD4 LOC100506368 OR7E2P PRSS23 CCDC81 C4orf33
PLK4 HSPA4L SLC25A31 RAB38 GRM5-AS1 SYTL2 FGA FGB FGG LRAT RBM46 GRM5 DCHS2 INTU PANX1 DDI1 TNIP3 TRIM49C CTSC SFRP2 TLR2 RNF175 PLRG1 TMEM131L LARP1B
PGRMC2 FAT4 MIR2054 MIR4693 ABHD18 POU4F2 MFSD8 ME3 ARPP21 SLC7A11-AS1 PDGFD ANXA2P1 MND1 LSM6 LINC01095 SLC10A7 FHDC1 ZNF827 ARFIP1 TRIM2 TTC29 TIGD4 MIR548T MIR3140 TMEM154
MMAA C4orf51 GATB RNU6-33P RNU6-34P JADE1 PRSS48 EDNRA MAB21L2 ARHGAP42 MIR4453HG MIR4453 FHIP1A TLL1 TMEM184C MIR4799 QRFPR SMAD1 SNORD73A SH3D19 MIR3920 FAM218A TRIM61 TRPC6 TMEM192
TRIM60 SMIM31 DCLK2 GK3 MSMO1 MIR578 FBXW7 ABCE1 ANAPC10 RPS3A APELA ARHGAP10 PRMT9 ANGPTL5 MAP9 NPY2R MMP13 OTUD4 TKTL2 NPY5R NPY1R TMA16 ANP32CP CNTN5 WTAPP1
MMP1 MMP3 MMP10 MMP12 GUCY1B1 ASIC5 TDO2 DYNC2H1 DCUN1D5 PGR KLHL2 MMP8 CEP126 CPE NAF1 SCLT1 MIR556 SPATA46 HHIP-AS1 MMP27 HHIP GASK1B DNAAF10 PNO1 DUSP12
MARCHF1 MIR4654 UHMK1 C1orf226 SH2D1B BIRC2 BIRC3 TMEM123 TMEM144 LOC340017 BMP10 C1D ARHGAP25 PLEK CNRIP1 PROKR1 PPP3R1 FCRLB CFAP300 GUSBP5 FNIP2 SNORA36C CTSO C4orf46 ETFDH
NFU1 LOC100133920 FBXO48 GFPT1 GKN2 MIR3126 OLFML2B MMP7 FCRLA NOS1AP GUCY1A1 MIR3688-2 MIR3688-1 SPMIP2 SMARCA5 MMP20 PPID ANTXR1 GKN1 ETAA1 MEIS1-AS3 MIR4778 RAPGEF2 GLRB YAP1
RXFP1 GRIA2 RAB11FIP5 TGFA FREM3 TEX261 ANKRD53 OR7E91P CD207 FIGLA ATP6V1B1 CLEC4F EGR4 STAMBP C2orf78 DUSP11 ACTG2 TPRKB GYPE SNRNP27 AAK1 DGUOK TACR1 LOC644838 MTHFD2
TET3 BOLA3-DT BOLA3 MOB1A HK2 SEMA4F EMX1 DYSF ZNF638 VAX2 CCT7 SPR FBXO41 ADD2 MXD1 ASPRV1 PCGF1 LBX2 LBX2-AS1 TLX2 TTC31 MRPL53 CCDC142 WBP1 MOGS
DQX1 WDR54 INO80B-WBP1 C2orf81 INO80B RTKN POLE4 DOK1 M1AP NOTO PRADC1 SMYD5 MIR5000 CYP26B1

Low copy number (344):
ALOX12P2, ZBTB45, TRIM28, DDX1, KNOP1, GPRC5B, PKNOX2, PIK3AP1, MYCNOS, MYCN, CHMP2A, UBE2M, MZF1, PDS5B, FBN1, KIR2DL1, TMPRSS4, LOC100131691, MYBPC2, ARNT, IQCK, CENPBD2P, AGAP6, GK2, NAA11,
PRDM8, GNB1L, RTL10, PAQR3, BMP2K, PCAT4, FGF5, CCNG2, MRPL1, LINC00989, ANXA3, BMP3, RASGEF1B, HPSE, COQ2, HNRNPDL, ENOPH1, LINC00575, TMEM150C, TMPRSS2, PIPSL, SLC35G1, ANTXR2, CCNI, SEPTIN11,
CNOT6L, NAAA, SDAD1, PPEF2, CXCL9, CXCL11, CXCL10, SCARB2, STBD1, NUP54, ART3, PRKG2, MIR4450, MARK2P9, MARCHF5, PLAC8, ABRAXAS1, HELQ, GPAT3, MRPS18C, MIR575, FRA10AC1, CYP2C8, NBAS, PLCE1-AS1,
USO1, CYP26A1, TBC1D12, CYP26C1, HHEX, CEP55, PPP1R3C, TNKS2, NUDT9P1, FGFBP3, MIR1287, MIR4685, HPS1, R3HCC1L, BTAF1, CPEB3, THAP9, THAP9-AS1, TYW3, LINC01094, PCGF5, NOC3L, CDKL2, RCHY1, ODAPH,
THAP6, ACSM6, COPS4, SEC31A, CC2D2B, ENTPD1, BLNK, NUTM2A, RPP30, ANKRD1, HELLS, EXOC6, SORCS1, HECTD2, PYROXD2, LGI1, CXCL13, KCNIP2, HPS6, KCNIP2-AS1, MIR3158-1, MIR3158-2, FGF8, OGA, NPM3,
POLL, FBXW4, DPCD, OPALIN, LBX1, LBX1-AS1, TLX1NB, TLX1, TCTN3, CCNJ, LCOR, MIR3157, ZNF518A, DNTT, CYP2C19, IFIT5, UBTD1, C10orf62, ANKRD2, CRTAC1, MARVELD1, LINC00502, GOLGA7B, G3BP2, FAM47E-STBD1,
FRAT2, FRAT1, SHROOM3, BTRC, SORBS1, LINC00865, FLJ37201, KIF20B, TM9SF3, MIR346, CYP2C9, CYP2C18, WAPL, RBP4, FFAR4, HTR7, MIR107, SLC16A12, HECTD2-AS1, ARL17A, ZDHHC16, HOGA1, MORN4, PGAM1, EXOSC1,
PI4K2A, AVPI1, ZNF14, FAM245A, LIN54, PDE6C, NSFP1, MIR146B, LDB1, NOLC1, PPRC1, ELOVL3, PITX3, SLIT1-AS1, ALDH18A1, PDLIM1, PANK1, MMS19, NUTM2D, CDHR1, LRIT1, LRIT2, GHITM, GPR15LG, LINC00858,
IFIT1B, IFIT1, LMNTD1, ZFYVE27, SFRP5, ARHGAP19, FAM47E, CRYZ, C10orf95-AS1, C10orf95, NFKB2, PSD, FBXL15, CUEDC2, SLC68A1, ARMH3, HNRNPD, UGT2B7, OPN4, IFIT3, KIF11, CA10, IDE, CCSER2, GLUD1,
FAM25A, GRID1-AS1, RRP12, IFIT2, RGR, RORA, ADIRF, SNCG, MMRN2, MIR4679-2, MIR4679-1, GBF1, AGAP11, LOXL4, IGLL3P, MYOF, BMPR1A, FAS, FAS-AS1, MIR4678, SASH1, IL10RA, LIPF, MIR5688, MINPP1,
ACTA2, ANKRD22, STAMBPL1, LIPN, FXYD6, TLL2, LIPJ, PLCE1, BACE1-AS, BACE1, CEP164, ARCN1, CRYBB2P1, LIPM, FXYD6-FXYD2, FXYD2, RNF214, SCD5, GPR139, FRAS1, MIR4492, UPK2, LDB3, ARHGAP19-SLIT1, DDX6,
TCF7L2, TTC36, TMEM25, PPP2R2C, RPL23AP64, FOXR1, VPS11, HMBS, H2AX, DPAGT1, C2CD2L, HYOU1, SLC37A4, RPS25, MIR3656, TRAPPC4, CENATAC, TREH, PHLDB1, BCL9L, CXCR5, MPZL2, ATP5MG, CD3E, CD3D,
LOC100131626, CD3G, UBE4A, IFT46, APOA4, CFAP299, TMPRSS13, CCZ1, ABCG4, NLRX1, NHERF4, HINFP, PCSK7, TAGLN, LOC100652768, TYW1, RNLS, SIK3-IT1, MPZL3, SCN4B, CCDC158, APOC3, APOA5, ZPR1, SIDT2,
DRC12, SCN2B, MIR100, MIRLET7A2, BUD13, PAPSS2, APOA1, LOC439994, C1QTNF5, RNF26, MFRP, THY1, USP2-AS1, SHLD2, USP2, JAML, MCAM, KMT2A, PAFAH1B2

Set: KARPAS422
Human B cell lymphoma cell line; established from the pleural effusion of a 73-year-old woman with B cell non-Hodgkin lymphoma (intraabdominal, diffuse large cell lymphoma, refractory, terminal) in 1987. (BRENDA Tissue and Enzyme Source Ontology, BTO_0004981)
